Phenotype: Cervical intraepithelial neoplasia
Species: Homo sapiens
Database: Human Phenotype Ontology gene annotations
Description: A precancerous condition characterized by dysplasia of the cervical epithelium. Cervical intraepithelial neoplasia (CIN) 1, 2 and 3 based on its relationship with the prognosis. CIN 1 is mild dysplasia, which is mostly observed because it disappears as part of its natural course. CIN 3 includes severe dysplasia and carcinoma in situ, and management involves treatment because it is highly likely to develop into invasive cancer.
Identifier: HP:0032242
Parent terms: is a Cervical neoplasm

Genes with this phenotype in their diseases (1):
- GATA2 (GATA binding protein 2): monocytopenia with susceptibility to infections (OMIM:614172, 1/1)
